GO term: negative regulation of membrane tubulation
Species: Macaca mulatta
Database: Gene Ontology annotations
Description: Any process that stops, prevents or reduces the frequency, rate or extent of membrane tubulation.
Identifier: GO:1903526
Synonyms: down regulation of membrane tubulation; down regulation of plasma membrane tubulation; down-regulation of membrane tubulation; down-regulation of plasma membrane tubulation; downregulation of membrane tubulation; downregulation of plasma membrane tubulation
Parent terms: is a negative regulation of cellular component organization; is a regulation of membrane tubulation
Regulates: negatively regulates plasma membrane tubulation
Aspect: biological process
Evidence codes: IEA electronic annotation

Genes annotated directly (2):
- DNM2 (dynamin 2): involved in, IEA
- WASL (WASP like actin nucleation promoting factor): involved in, IEA
